Gene set: TG(18:1(9Z)/24:1(15Z)/22:4(7Z,10Z,13Z,16Z))
Species: Homo sapiens
Database: Harmonizome dataset HMDB Metabolites of Enzymes
Link: http://www.hmdb.ca/metabolites/HMDB49992
Set type: metabolite
Association: protein-metabolite associations by manual literature curation
Measurement: association by literature curation

Genes (34):
CETP, LIPF, APOA4, APOA1, LIPA, LPL, DGAT1, P4HB, MTTP, PLB1, APOB, MOGAT3, LIPE, PNLIPRP2, LIPG, APOC3, APOA5, MOGAT2, MOGAT1, DGAT2, MGLL, CPT1B, PNLIPRP1, APOE, CEL,
CES1, CPT2, SLC27A1, PNLIP, PNPLA4, LIPC, CPT1A, CD36, PNPLA3
